Relations of Homo sapiens KERA in curated interaction databases, through Pathway Commons

KERA interacts with ABHD14A (IntAct/BioGRID) [PMID 28514442]; B4GALT5 (IntAct/BioGRID) [PMID 28514442]; BLMH (IntAct/BioGRID) [PMID 28514442, 33961781]; CDC37 (IntAct) [PMID 25036637]; CDH18 (HPRD) [PMID 10861224]; CDH7 (HPRD) [PMID 10861224]; CNPY4 (IntAct/BioGRID) [PMID 28514442, 33961781]; EID2 (IntAct/BioGRID) [PMID 28514442, 33961781]; EMILIN1 (BioGRID) [PMID 33961781]; FBXO21 (IntAct/BioGRID) [PMID 28514442, 33961781]; ITIH2 (BioGRID) [PMID 33961781]; LRRC40 (IntAct/BioGRID) [PMID 28514442]; MAP3K7 (IntAct/BioGRID) [PMID 28514442, 33961781]; NUDT12 (IntAct/BioGRID) [PMID 28514442, 33961781]; PRKCI (IntAct/BioGRID) [PMID 28514442, 33961781]; SQSTM1 (IntAct/BioGRID) [PMID 28514442, 33961781]; STK11IP (IntAct/BioGRID) [PMID 28514442, 33961781]; VWA8 (IntAct/BioGRID) [PMID 28514442, 33961781].